Phenotype: Enlarged pituitary gland
Species: Homo sapiens
Database: Human Phenotype Ontology gene annotations
Description: An abnormally increased size of the pituitary gland.
Identifier: HP:0012505
Parent terms: is a Abnormal size of pituitary gland

Genes with this phenotype in their diseases (14):
- AKT1 (AKT serine/threonine kinase 1): Meningioma (ORPHA:2495, occasional)
- BAP1 (BRCA1 associated deubiquitinase 1): Meningioma (ORPHA:2495, occasional)
- BRAF (B-Raf proto-oncogene, serine/threonine kinase): Craniopharyngioma (ORPHA:54595, very frequent)
- CDH23 (cadherin related 23): TSH-secreting pituitary adenoma (ORPHA:91347, very frequent)
- CTNNB1 (catenin beta 1): Craniopharyngioma (ORPHA:54595, very frequent)
- NF2 (NF2, moesin-ezrin-radixin like (MERLIN) tumor suppressor): Meningioma (ORPHA:2495, occasional)
- PDGFB (platelet derived growth factor subunit B): Meningioma (ORPHA:2495, occasional)
- PIK3CA (phosphatidylinositol-4,5-bisphosphate 3-kinase catalytic subunit alpha): Meningioma (ORPHA:2495, occasional)
- SMARCB1 (SWI/SNF related BAF chromatin remodeling complex subunit B1): Meningioma (ORPHA:2495, occasional)
- SMARCE1 (SWI/SNF related BAF chromatin remodeling complex subunit E1): Meningioma (ORPHA:2495, occasional)
- SMO (smoothened, frizzled class receptor): Meningioma (ORPHA:2495, occasional)
- SUFU (SUFU negative regulator of hedgehog signaling): Meningioma (ORPHA:2495, occasional)
- TERT (telomerase reverse transcriptase): Meningioma (ORPHA:2495, occasional)
- TRAF7 (TNF receptor associated factor 7): Meningioma (ORPHA:2495, occasional)
